Organism: Homo sapiens
Source: Enrichr library Rummagene signatures
Set type: gene sets mined from supplementary tables of open-access papers
Resource: https://rummagene.com/

Labelled down (98):
SLC9A1 NFXL1 PIM1 NOS1 PPRC1 RPLP0P6 SMAD6 TRADD RUVBL2 POFUT1 RBPJ SMARCA2 SRSF9 MECP2 SEC16B TRIB2 PRKCSH MKNK2 SAFB2 PTPA SIRT7 TFPT HIRA TAF11 SFPQ
SAMHD1 SMARCD3 NME2 STAT1 NME2P1 SMARCD1 RBM14-RBM4 MTA1 MTA2 ZBTB26 ZMIZ2 RGS2 LEFTY1 RB1CC1 MAF1 NFE2L3 RBM14 PDPK2P RTF1 PRDM16 JUN MGRN1 ZSCAN21 POU2AF1 IRF7
ZFP36 ESR1 NFKB2 PRKDC SMO PTK2B LMNA TIPARP PAWR MET PROX1 MNT YAP1 NFKBIL1 PINK1 REL TICAM1 NR2F6 PLA2G10 RPLP0 PDPK1 MED1 MAP3K5 MEGF8 KAT5
H2AC8 ZFHX3 H2AC4 TRIM62 SIRT6 TARBP2 TOP1 RAF1 SMYD3 RHOG RNF40 ETS1 MRTFB TNFRSF1B TRIM8 NME1-NME2 USP16 THRAP3 PSMB10 SMARCB1 OTX1 POLD1 TCF7L1

Set: PMC6547541-13059 2019 1713 MOESM2 ESM.xlsx-PageRank DN-Unnamed 51
Study: PMC6547541
